Organism: Danio rerio
Source: Gene Ontology annotations
Aspect: biological process
Evidence codes: IBA biological aspect of ancestor; IEA electronic annotation; IGI genetic interaction; IMP mutant phenotype; ISS sequence or structural similarity

Genes annotated directly (6):
- arpin (actin related protein 2/3 complex inhibitor): acts upstream of or within, IMP PMID:24132237 | involved in, IMP PMID:24132237
- churc1 (churchill domain containing 1): acts upstream of or within, IMP PMID:23443939
- fignl2 (fidgetin like 2): involved in, ISS
- llgl2 (LLGL scribble cell polarity complex component 2): acts upstream of or within, IMP PMID:15983403
- miip (migration and invasion inhibitory protein): involved in, IEA
- s1pr2 (sphingosine-1-phosphate receptor 2): acts upstream of or within, IGI with ZFIN:ZDB-MRPHLNO-070911-3, ZFIN:ZDB-MRPHLNO-081222-1 PMID:18701549; IMP PMID:18701549

Genes annotated directly: involved in, IBA (7):
- srgap2 (SLIT-ROBO Rho GTPase activating protein 2)
- srgap1a (SLIT-ROBO Rho GTPase activating protein 1a)
- rap2aa (RAP2A, member of RAS oncogene family a)
- stk24b (serine/threonine kinase 24b (STE20 homolog, yeast))
- rap2ab (RAP2A, member of RAS oncogene family b)
- srgap3 (SLIT-ROBO Rho GTPase activating protein 3)
- arhgap4b (Rho GTPase activating protein 4b)

Further genes annotated to more specific terms (14):
- anos1a (anosmin 1a)
- anos1b (anosmin 1b)
- inpp5d (inositol polyphosphate-5-phosphatase D)
- inppl1a (inositol polyphosphate phosphatase like 1a)
- lbx2 (ladybird homeobox 2)
- lef1 (lymphoid enhancer binding factor 1)
- lmln (leishmanolysin like peptidase)
- lrch1 (leucine-rich repeats and calponin homology (CH) domain containing 1)
- nexmifa (neurite extension and migration factor a)
- phf8 (PHD finger protein 8)
- prox1a (prospero homeobox 1a)
- ripor2 (RHO family interacting cell polarization regulator 2)
- smad5 (SMAD family member 5)
- tnfrsf19 (tumor necrosis factor receptor superfamily, member 19)

GO term: negative regulation of cell migration
Any process that stops, prevents, or reduces the frequency, rate or extent of cell migration.
Identifier: GO:0030336
Synonyms: down regulation of cell migration; down-regulation of cell migration; downregulation of cell migration
Parent terms: is a regulation of cell migration; is a negative regulation of cell motility
Regulates: negatively regulates cell migration
Child terms with annotated genes: negative regulation of leukocyte migration (4); neuromast deposition (9); negative regulation of neuron migration (2)
